microRNA set: GUAGUGA
Species: Gallus gallus
Database: miEAA, miRBase Seed family mature

microRNAs (1):
gga-miR-1776
